Organism: Homo sapiens
Source: ChEA3 tissue library, osteoblast
Content: genes co-expressed with the factor in samples of this tissue

Co-expressed genes (300):
ZNF469 TAFA5 CDR2L KCNG1 CDR1 KITLG HMGN1P13 PIGW SLC25A15 PKP1 GAREM2 POLR3D EMILIN2 PREB ENPEP SNAI2 EDA CREB3L1 CD93 PUM3 MINAR1 CCNJL MSN ARSJ CDYL2
DLAT BNIP3P17 BMS1 DOK5 SEC23B JADE3 RTL3 POP1 RP11-95M15.2 GRID1 PDCD11 CAP1 PRMT2IP BX842568.2 PDE3A B4GALT2 RPSAP70 CTD-2367A17.1 C3orf70 PACSIN2 FBXO45 HSPA8P4 SLC30A3 ARCN1 PFKP
FSCN1 KCTD5 ZBED4 COL5A3 XYLT1 STK32B JAG1 BEND3 RP11-343C2.11 ELOVL1 DDX21 H3P6 GNPNAT1 ARHGEF19 RP11-73M18.2 AC006987.4 CTC-429P9.4 CRACR2A YRDC PWP1 ANXA6 UBASH3B FITM2 E2F3 KCTD15
RP11-49K24.6 SRPRB CCIN TPM4 RP11-529K1.3 LRRC59 LINC02693 ACTR3 SNRPCP9 ETS1 STT3A STC2 SYCP2 CGREF1 ATP2B2 SPDYE15 TAL2 SNRPCP13 GPR156 VASP WDR4 CKAP4 OSTF1 HNRNPCP1 YWHAH
MAMLD1 GRB10 RP11-343C2.9 CSMD2 RUNX3 ENTPD7 CALM1 ARPC2 BRI3BP POLR1G RRBP1 KIT XK OTUD7A SNAPC2 AGK FAM27E3 WDR1 RP11-989E6.13 SLC38A12 ERFE CORO1C WSB2 CHSY3 PRKAR2A
TAF5L DERL1 FHL3 FZD9 RHOC SELENOI HYOU1 RP11-598P20.3 REP15 EIF4G1 NCS1 GNL2 HEYL NPAS4 PIGM RP11-397D21.1 BZW2 OSBPL6 SLC35A2 FGFRL1 RP11-51F16.9 BHLHA15 TUBB6 ZNF823 MSTO1
PRAMEF12 ADAM19 ZNF526 CCNE1 NOTCH3 MTMR2 MPHOSPH10 POLR3H UBE3C MEX3B SLCO1C1 RP11-187C18.3 DIP2C YIF1B YKT6 GTF2H3 CORO1A FCRLA TLCD3A SLC35B1 OGFOD1 ZNF215 U47924.6 AC108463.2 RP4-706A16.3
NFYA AP000275.65 SLC35A4 COPG1 SLC35B4 SLC39A7 ADGRL3 KIAA1549L HUNK SLC7A1 SRP54 CNOT9 KDELR2 SLCO5A1 ENTPD6 SCFD2 RSU1 NUDT10 TUBB2A TAGLN2 ISG20L2 SH3PXD2B ABC13-47488600E17.1 ALDH1A3 REM1
ARF1 FAM27B HPDL MAGED4B GNB1 TNPO3 CCM2 LRP8 ACAN ZBTB2 ARF4 FKBP14 C17orf100 PURB CEP41 SGCD RINT1 TDG HOMER1 ICAM3 KCNQ5 SURF4 TAGLN IPO4 PMM2
PHLDA2 DDX18 CCNJ FERMT1 SSR2 TPPP3 PCYT1A AP2M1 ATAD3A DIRAS3 SEC13 PREP CDH2 SELENOS TUBB3 AC093616.4 SMAP2 RP11-756P10.1 SLC35C1 ULBP2 CRIP1 GRB2 RNGTT RNF4 RASIP1
R3HDM4 TTC4 YIF1A MTCL3 EPHB1 RIPK4 EARS2 SNX12 CTD-2616J11.11 ALKBH8 HGH1 NME1-NME2 LRRFIP1 DAPK3 ULBP3 LSM11 CUL1 TLE3 RADX CBL SPRYD7 B3GLCT PVR ADAMTS4 PLBD1
RP11-603B24.2 KCTD10 BCL11A ISY1-RAB43 SLC18A2 SRM LYVE1 WBP1LP2 RNF216P1 APBA1 LRRC40 KIF21B PPRC1 AC027682.1 SNTG2 RIOX2 GNA11 BICD2 ACTN1 AMD1 URB2 SLC25A1P5 GLIPR2 PLOD3 OLFM2

Transcription factor: NFATC2 (nuclear factor of activated T cells 2)
